Organism: Mus musculus
Source: miEAA, miRTarBase mature

microRNAs (1):
- mmu-miR-30e-5p

microRNA set: Mt1
